# PD184099

Organism: Homo sapiens
Source: Probes & Drugs

Targets (5):
- CCNB2 (cyclin B2): biochemical pActivity 5.44
- CDK1 (cyclin dependent kinase 1): biochemical pActivity 5.46
- CCNB1 (cyclin B1): biochemical pActivity 5.44
- CCNB3 (cyclin B3): biochemical pActivity 5.44
- CDK2 (cyclin dependent kinase 2): biochemical pActivity 5.35
